GO term: chromosome condensation
Species: Candidozyma auris
Database: Gene Ontology annotations
Description: The progressive compaction of dispersed interphase chromatin into threadlike chromosomes prior to mitotic or meiotic nuclear division, or during apoptosis, in eukaryotic cells.
Identifier: GO:0030261
Synonyms: eukaryotic chromosome condensation; nuclear chromosome condensation
Parent terms: is a chromosome organization
Child terms with annotated genes: mitotic chromosome condensation (3)
Aspect: biological process
Evidence codes: IEA electronic annotation

Genes annotated directly (1):
- B9J08_001141: acts upstream of or within, IEA

Further genes annotated to more specific terms (3):
B9J08_002521, B9J08_005144, B9J08_001654
